detection of chemical stimulus involved in sensory perception of bitter taste
Homo sapiens, Gene Ontology annotations

The series of events required for a bitter taste stimulus to be received and converted to a molecular signal.

Identifier: GO:0001580
Synonyms: bitter taste detection; perception of bitter taste, detection of chemical stimulus; perception of bitter taste, sensory transduction of chemical stimulus; sensory detection of bitter taste; sensory detection of chemical stimulus during perception of bitter taste; sensory transduction of bitter taste
Parent terms: is a detection of chemical stimulus involved in sensory perception of taste; part of sensory perception of bitter taste
Aspect: biological process
Evidence codes: IBA biological aspect of ancestor; IDA direct assay; IEA electronic annotation

Genes annotated directly (29):
- AZGP1 (alpha-2-glycoprotein 1, zinc-binding): involved in, IDA PMID:24248522
- CA6 (carbonic anhydrase 6): involved in, IDA PMID:24248522
- CST1 (cystatin SN): involved in, IDA PMID:24248522
- CST2 (cystatin SA): involved in, IDA PMID:24248522
- CST4 (cystatin S): involved in, IDA PMID:24248522
- GNAT2 (G protein subunit alpha transducin 2): involved in, IBA; IEA
- LPO (lactoperoxidase): involved in, IDA PMID:24248522
- PIGR (polymeric immunoglobulin receptor): involved in, IDA PMID:24248522
- PIP (prolactin induced protein): involved in, IDA PMID:24248522
- RTP3 (receptor transporter protein 3): involved in, IDA PMID:16720576; IBA
- RTP4 (receptor transporter protein 4): involved in, IDA PMID:16720576; IBA
- TAS2R1 (taste 2 receptor member 1): involved in, IDA PMID:20022913; IBA
- TAS2R10 (taste 2 receptor member 10): involved in, IDA PMID:20022913
- TAS2R13 (taste 2 receptor member 13): involved in, IDA PMID:20022913; IBA
- TAS2R14 (taste 2 receptor member 14): involved in, IDA PMID:16720576; IDA PMID:20022913; IBA
- TAS2R16 (taste 2 receptor member 16): involved in, IDA PMID:16720576; IDA PMID:20022913; IBA
- TAS2R3 (taste 2 receptor member 3): involved in, IDA PMID:20022913; IBA
- TAS2R30 (taste 2 receptor member 30): involved in, IDA PMID:20022913; IBA
- TAS2R31 (taste 2 receptor member 31): involved in, IDA PMID:20022913; IBA
- TAS2R38 (taste 2 receptor member 38): involved in, IDA PMID:20022913; IEA; IBA
- TAS2R39 (taste 2 receptor member 39): involved in, IDA PMID:20022913; IBA
- TAS2R4 (taste 2 receptor member 4): involved in, IDA PMID:20022913; IEA; IBA
- TAS2R40 (taste 2 receptor member 40): involved in, IDA PMID:20022913; IBA
- TAS2R43 (taste 2 receptor member 43): involved in, IDA PMID:16720576; IDA PMID:20022913; IBA
- TAS2R46 (taste 2 receptor member 46): involved in, IDA PMID:20022913; IBA
- TAS2R5 (taste 2 receptor member 5): involved in, IDA PMID:20022913; IBA
- TAS2R50 (taste 2 receptor member 50): involved in, IDA PMID:20022913; IBA
- TAS2R7 (taste 2 receptor member 7): involved in, IDA PMID:20022913; IBA
- TAS2R8 (taste 2 receptor member 8): involved in, IDA PMID:20022913; IBA

Genes annotated directly: involved in, IEA (6):
TAS2R33, TAS2R2, TAS2R20, GNAT1, PLCB2, TAS2R36

Genes annotated directly: involved in, IBA (4):
RTP5, RTP1, RTP2, TAS2R9

Shown not to apply (5):
- TAS2R19 (taste 2 receptor member 19): involved in, IDA PMID:20022913
- TAS2R41 (taste 2 receptor member 41): involved in, IDA PMID:20022913
- TAS2R42 (taste 2 receptor member 42): involved in, IDA PMID:20022913
- TAS2R45 (taste 2 receptor member 45): involved in, IDA PMID:20022913
- TAS2R60 (taste 2 receptor member 60): involved in, IDA PMID:20022913
